# protein phosphatase inhibitor activity

Organism: Macaca mulatta
Source: Gene Ontology annotations
Aspect: molecular function
Evidence codes: IBA biological aspect of ancestor; IEA electronic annotation

Binds to and stops, prevents or reduces the activity of a protein phosphatase.

Genes annotated directly (3):
- PPP1R1A (protein phosphatase 1 regulatory inhibitor subunit 1A): enables, IEA; IBA
- PPP1R1B (protein phosphatase 1 regulatory inhibitor subunit 1B): enables, IEA; IBA
- PRR3 (proline rich 3): enables, IBA

Genes annotated directly: enables, IEA (20):
BOD1, CRY2, HSP90B1, LGALS3, LMTK2, LOC697876, MGAT5, PPME1, PPP1R10, PPP1R11, PPP1R14A, PPP1R14B, PPP1R14C, PPP1R14D, PPP1R17, PPP1R26, PPP4R4, PTN, RCAN1, YWHAB

Genes annotated directly: enables, IBA; IEA (5):
- PPP1R2C (PPP1R2C family member C)
- PPP1R1C (protein phosphatase 1 regulatory inhibitor subunit 1C)
- ARPP19 (cAMP regulated phosphoprotein 19)
- PPP1R2 (protein phosphatase 1 regulatory inhibitor subunit 2)
- CIP2A (cellular inhibitor of PP2A)

Further genes annotated to more specific terms (5):
- TPRN (taperin)
- PABIR3 (PABIR family member 3)
- MYOZ1 (myozenin 1)
- PABIR2 (PABIR family member 2)
- TRIR (telomerase RNA component interacting RNase)

Identifier: GO:0004864
Synonyms: phosphoprotein phosphatase inhibitor activity
Parent terms: is a phosphatase inhibitor activity; is a protein phosphatase regulator activity
Child terms with annotated genes: protein serine/threonine phosphatase inhibitor activity (13)
